Disease: peroxisome biogenesis disorder 11A
Species: Drosophila melanogaster
Database: Alliance of Genome Resources disease annotations
Description: A Zellweger syndrome that has material basis in homozygous mutation in the PEX13 gene on chromosome 2p15.
Identifier: DOID:0080485
Synonyms: PBD11A; peroxisome biogenesis disorder 11A (Zellweger)
Parent terms: is a peroxisomal biogenesis disorder; is a Zellweger syndrome
Evidence codes: IEA electronic annotation

Associated genes (1):
- Pex13 (Peroxin 13): implicated, CEA (P{GD1977}unspecified) PMID:35274690 | implicated via orthology, IEA based on PEX13 (Hsa)
